Transcription factor: unc-120 (Serum response factor homolog)
Species: Caenorhabditis elegans
Database: TFLink, small- and large-scale evidence

Targets (43):
tasp-1, iff-2, lin-66, wrt-3, his-3, gbas-1, algn-13, mdt-19, nmad-1, sym-4, nos-3, tub-2, mrps-28, rpl-15, lit-1, dhs-8, apb-1, gcy-33, cyc-2.1, hach-1, sir-2.2, rpl-18A, his-1, drr-2, mrg-1,
plrg-1, pat-9, srh-89, atad-3, pck-2, alg-5, rpn-13, sin-3, hgap-2, sma-9, unc-54, sod-2, nrde-2, scpl-3, cdc-48.1, set-16, mdt-1.2, spcs-2
